Structure: small intestine smooth muscle circular layer
Species: Mus musculus
Database: Alliance of Genome Resources curated wild-type expression
Identifier: EMAPA:37562
Parent terms: is a intestine smooth muscle circular layer; part of small intestine smooth muscle
Aspect: anatomical structure

Genes expressed here (3):
- Kit (Kit proto-oncogene receptor tyrosine kinase): (TS28, immunohistochemistry) PMID:20460112
- Uchl1 (ubiquitin carboxy-terminal hydrolase L1): (TS28, immunohistochemistry) PMID:20460112
- Carmn (cardiac mesoderm enhancer-associated non-coding RNA): (TS28, knock-in reporter) PMID:34694145
